GO term: histone H4K16 deacetylase activity, NAD-dependent
Species: Drosophila melanogaster
Database: Gene Ontology annotations
Description: Catalysis of the reaction: histone H4 N6-acetyl-L-lysine (position 16) + NAD+ + H2O = histone H4 L-lysine (position 16) + 2''-O-acetyl-ADP-D-ribose + nicotinamide. This reaction transfers an acetyl group attached to a lysine residue in H4K16 to NAD, producing nicotinamide.
Identifier: GO:0046970
Synonyms: NAD-dependent histone deacetylase activity (H4-K16 specific); NAD-dependent histone H4-K16 deacetylase activity; NAD-dependent histone H4K16 deacetylase activity
Parent terms: is a histone deacetylase activity, NAD-dependent; is a histone H4K deacetylase activity
Aspect: molecular function
Evidence codes: IBA biological aspect of ancestor

Genes annotated directly (1):
- Sirt1 (Sirtuin 1): enables, IBA
